# NFYA (nuclear transcription factor Y subunit alpha) (part 3 of 4)

Organism: Homo sapiens
Source: TFLink, small- and large-scale evidence

Targets, continued:
HEBP2 ZNF211 AP1G1 KCTD15 NOTCH4 PRKAA1 FBXL5 RNF11 TYW2 PIK3CG WWC1 LTO1 ACTR3C ATOH7 TLE1 ABHD12B GDF2 ATP1B1 GRIA2 C18orf54 PHKB DNAH10OS ENDOG ZFYVE9 KCMF1
ZNF514 LOC102723971 PYCARD SLC16A14 TENT4A PITPNB BPNT1 TRIB1 IGSF8 FAM107A NKAPL WNT9A SCUBE2 FITM2 SSNA1 POLR2J3 FFAR1 CFAP298 TSTD1 ZNF248 HBM CALB1 RPS3 CSNK1A1 TMEM51
MRNIP LGALS4 ADAMTS9 TCN1 BTAF1 ACER2 ZNF785 IGLV7-43 ITGAL HIRIP3 RASSF4 CLPB MYL3 NDUFB11 NCOA4 ATXN7 MRGPRX2 PEPD SLC26A4 PAK6 LRCH1 ATP6V0D2 NHP2 LDOC1 BSN
PRIMA1 SLC24A1 ACOT4 MUC1 BGLAP CENPS NEK8 GMCL1 ATP5MF RIOK3 AXIN1 SYCN NPLOC4 XPO4 CDCA8 NXF1 RNF185 WNT9B ATF7-NPFF IDH3B PKD2L2 ABCB5 CD86 NAE1 MRPL42
ZBED5 SYN3 C1GALT1C1L RCN2 WDR59 LCLAT1 USF3 ME3 ZNF496 LARP4B KCNE1 SLC49A4 ITPR1 DIABLO PRR13 PPM1K MARVELD1 RCAN3 CDH16 MTREX HLA-F GLO1 ZFYVE28 MLEC RGMB
AUH ZNF382 WDSUB1 PLEKHG3 PWWP2B CENPS-CORT LTB4R ATP6V1A SIRT1 GABRB2 RRM2B PHRF1 FKBP3 PHF11 SLC26A8 SLC26A7 WDR77 UNC5CL NDUFC2-KCTD14 TMEM212 TCAP POLD1 DSCR4 KCNA4 LY6G6D
PDE4DIP ATP2A3 CHML ABCA5 LPGAT1 TCP1 TDP2 UQCC5 CISD2 VCP GPATCH11 APPL2 ZNF611 TRBJ1-6 LDHAL6A PPP1R35 SCLT1 HSD17B12 PANX2 CDKN1A PNMA2 MVD CGB7 PAFAH1B1 ZNF385D
ARHGAP22 MGST2 PSMG2 ARL6 IL1RN PLK3 JAK3 APEH RHOG JMJD8 GTF3C1 UCHL3 SMARCC2 CCDC174 CAMK1 ISCA1 ZNF775 WTAP FBXO9 UBA1 FLYWCH1 GRPEL2 FSAF1 TMEM45A DNAJC25-GNG10
ROBO2 IGSF9B GATB RPS19 AMN DNAJC21 CCL5 CD59 MTMR14 MAP4K5 RMDN3 RILPL2 MRPL1 PIKFYVE RUNDC3B ARHGAP29 COPS3 PHTF1 ZNF17 COX8A EVA1C RNF169 JRKL SAXO5 SHPRH
PRAM1 TMEM255B MBOAT1 GJC3 MSL2 CYGB CTIF ATP5PD NCF4 NDUFAF4 SCAI DNAJC9 THSD7B B3GNT8 ACSM3 QSOX1 PHOSPHO2 EPHA8 ATN1 MED13 LDB1 THBS3 RAC1 GLYCTK PDCD1
XKR7 ACP1 TPRN GADD45G PCOLCE2 TIFA FAR1 CYP7B1 ANKS1A NFIB DST LZTS3 SLC38A5 FAM20C MAEL PSMB5 FAM229A CD58 SPIRE2 RCN1 OGT REL ECI2 RPRD1A NICN1
CALHM6 KIF22 ADAR REEP1 ADCY2 MEDAG TOMM70 TRIM44 CLIC2 ACSS1 PGPEP1L P2RY8 NADK RNF40 SEC62 DCDC2C CTDSPL ANGPTL2 DNMBP RCBTB1 CHLSN ST3GAL3 WDR90 ITGB1BP1 FRMD4A
CYB5R1 TAFA5 PLA2G2C TRIM47 DNAI4 IGHMBP2 DEGS2 C5orf24 VSIG10L IL12B NARS1 ZNF470 SYNE4 PPP3R2 KATNBL1 CSHL1 GLG1 GTF2H2C RCC2 MTPN ZNF732 DPF3 APOL2 TMSB4X POMK
CCDC102B SYT7 LPAR2 MPHOSPH6 ZNF888 PEG10 GP6 PPP2R5E FOXP2 P4HA3 LENEP ZFTA MRE11 TRIM50 NR4A2 ABCC1 MAPK8 TH MMP19 MT1A BST1 WIZ TAFA4 PKD1 VWCE
STMND1 AP4E1 TRAC MST1R ITGB4 LSR FAM227A GLIPR1 ELP4 FRMPD4 CPNE3 ATP10D ATOH8 PLD6 GPER1 ADAM8 ORC3 MOCOS USP7 SNX24 WDR44 PRUNE1 CLDN4 SMC1B TRAJ35
COG4 CSDE1 MAN1A2 PAAT TXNDC9 RBM11 EBF4 HOXA3 PTPRC UBAP1L HPDL SLMAP MTMR10 AKR1D1 TSPOAP1 DDX55 GFM1 RNF139 RNH1 GCLM SLC22A17 EHD3 GPR6 EIF4E PHETA2
TMEM105 ZNF134 FBXW11 TBC1D10A PACRG PLD5 KLHL34 ZBTB16 LDHC CTSG HIGD1A CTSH GXYLT1 TP53TG5 ZDHHC8 ELP2 BTN2A1 ALDOC MARK3 ZMAT5 MALSU1 RBMS1 PPP1R15A MMGT1 ZNF114
ADORA2B CUTC REXO4 HEMK1 SMC2 THOC2 TRIO TSEN34 PAQR3 HCN1 PHF19 GTF3C4 BLZF1 FAM162A TBL2 IL6ST DDB2 KDM4B GLP1R DKKL1 PUS7 RIF1 RPUSD1 HMSD ABLIM3
PLEKHG1 ICAM5 CETN3 EMG1 THAP7 HOXA13 DYNLT5 RBFOX1 DONSON TFEB NT5M SLC4A3 CCDC170 ZNF527 CDK5R2 ANKS3 HRC SENP7 ZMAT3 HSPB2 ZNF845 BBS12 USP13 SMPDL3A ZMYND8
OGG1 BBS9 TPD52 DYNC1LI2 HOXA10 SUB1 ARID3B SPSB1 SHOX2 CDK2AP2 CRMP1 CIRSR KXD1 CDC42EP1 B3GNT7 ZNF14 MRPL20 LRRC41 ZDHHC12 GLRX2 FDX1 GXYLT2 MCOLN3 ARL15 KLHL31
PTF1A ZMAT1 DHRS1 S100A1 DUSP3 FIBCD1 CXCR4 LHX5 ETHE1 PRAG1 RANBP17 OTUD4 DTWD2 RHOBTB1 STUM TGS1 DNMT3A MRPS23 ORC4 PVRIG RBM25 NETO1 KLHL28 SNRPD1 RAB24
SAP130 SDHAF2 SYNPR CSNK1D IL17RB CLDN9 PDS5B RTP4 RRAGA DBX2 DHRS7 CLCN5 RPL7 PPP1R3B DUSP18 ERAL1 ELMO1 ZNF16 CENPM MYEF2 PHGDH ACER1 SLC4A4 AHI1 NOP10
KAT8 CEP97 UBR4 COX14 EXT2 CALM3 LPXN LAMB3 FFAR4 TMED10 LMBRD1 ATP5F1A KITLG SKI TXNRD2 PRMT2 CDT1 NME1 PLCXD1 PTPN23 TMEM185B PLAAT2 METTL14 MSC NPY2R
GLI3 ZBTB38 SCG2 CCR1 GPALPP1 DAB2 ZFP36L1 CBX6 TIMM13 GPR153 SALL3 AMDHD2 SNRPD2 SP7 EBF2 NEFH PCGF2 PLTP RTEL1 HYDIN GSK3B AKR1A1 MSH3 FAM13A SUGT1
SLC44A3 IMMP1L ZFHX3 ZNF501 MPP1 HOXD11 GABPB1 FAM174C SLC2A12 RGPD8 SLC71A3P MICALL2 AKAP10 PLEKHA5 ZNF347 BDKRB1 TPX2 OR6K3 UBE2A VPS37B HS6ST3 TMEM86A GOT2 TRAJ14 SLC9A9
CHFR TBC1D4 LRRC1 PCDH12 JAK1 HYCC1 RNASE4 SLC8A3 DENND11 SMCO1 SCARA3 CES1 RHBDL1 CCDC120 CYTL1 SPTY2D1 ZIK1 CES4A EDEM2 GRM4 TAFA2 PLEKHA2 FBXW7 CBLN3 P2RX5
LIN54 FCN2 DDIT4L DPM1 EPHB3 G3BP2 NPTN PPP2R3C ILKAP IFFO1 PPP1R2B EPB41L5 NCBP3 PLCD1 ZBTB41 PIGS ZNF493 INSM2 COPRS SERTAD2 STK32C ATG4D IGHM BTG1 RPS6KB2
WDTC1 LUZP1 MIMS1 ZNF749 GCN1 ADAMTS16 TNIK CATSPERD ZNF423 USHBP1 H2AC11 FIBIN NPR2 TMEM67 HPS5 CCDC116 PTPRZ1 PTPRS RASGRP2 SPEG RPRML ANKRD55 FXYD7 SIN3B CYB5B
ARPC5L ABCC9 CHAC2 C6orf132 CASP6 TTLL9 PDE8B PDE6D ASCC1 FAM174B HAT1 NCEH1 ZBTB49 KLF5 CD247 MSMP KRABD5 OAF RAB20 TMEM218 ADGRG1 PCIF1 RTF1 DNM2 NCKIPSD
CLMN TSHR ARFIP2 ZBED11 FXR2 ELAC1 POU6F2 ECE2 CCDC148 HUS1B SLC9A7 ZNF319 ZNF518A DNAAF4 AHRR NOD2 ERV3-1 CCER1 SKP2 HBS1L CBFB PCDH7 CLNS1A MACROD1 KPNA2
H3-4 EPN1 COX16 PLA2R1 DDR1 ESYT1 MGAT4D CARF INPP5A EPHA4 ANKRD13A CXCR3 PELI3 ARIH1 ZZZ3 PSTPIP2 TPSAB1 CYP4F22 NOTCH1 ITGA6 BMAL2 CBLN4 ANP32A MPZ NDUFS6
BFSP1 GARIN3 PHLDA2 PMM1 DIS3 LTA4H FAM241A STMN2 VPS37A ENOX1 PPL PEX26 SKIC2 BAHD1 PDE7A RGS22 GCC2 SNRPD3 MAGEB2 CYB561D2 MTA2 RNF225 LYPD4 CDKL4 CD6
NOMO2 WDR45 CIZ1 VAX2 RANBP2 MTHFD1L MICAL1 SIGLEC9 SLC6A19 RPS6KA2 H2BC9 ZBTB20 PYCR1 CDIN1 RPL26 TRIM35 IGHJ1 R3HCC1L ALDH3A2 ZNF140 SPRED2 LYST MRPS31 CD82 VAPA
ZBED6 TEKTL1 FOXG1 HOMEZ ACTN1 TRNAU1AP KLHL17 NT5C3A SLC16A2 TRNP1 SUSD2 UNG BCAS4 ARL5B GNG3 MRPL50 CEP112 CNR2 PRKCQ ZNF544 LEKR1 GMEB2 ITFG1 NOS3 SLCO6A1
CXCL12 UBE2V1 TRAJ32 TTPA CBR4 EIF4A3 LRRC23 NIPBL TMEM41A NEURL1B ST8SIA5 TACR1 ZNF396 TIGD5 ERC2 PES1 MTO1 HGFAC SLC16A6 NOP53 DCUN1D5 SDHD ZNF284 FGF7 RFPL2
RBM6 ROCK2 SEMA5B GNB1L SLC38A11 SHLD3 H2BC13 SUPT3H ZNF546 PRNP ZNF280C GLMP USP9X TNFRSF21 MYL12B EMC7 HMGB1 FRS3 MLLT11 SHF TACC1 NUFIP1 SLC16A1 HAGHL FYB2
TIMM8A STEEP1 KAZN RUNX1 HLF ARHGEF12 IL36RN NRXN3 NOX4 IRF3 KCTD14 ABCD2 PTP4A3 LMO7DN TMC7 PAFAH1B2 ABCC12 CASP12 CANT1 ATP2C1 EPB42 NDUFAF5 CD37 TRIM65 EDF1
POLR3C RSRP1 EXOSC6 LYRM7 FAM53B CS SLC5A6 PLS1 SLC35A3 SNRPG EXO5 RHEB IMPA1 CALY SLC35F3 HECTD3 ALKBH2 ZNF574 CRYGS SRSF2 NAIF1 NPPB CLK2 C5orf15 NAGPA
LRP10 GPR135 KPNA4 BNIP3L AAK1 PCDHA2 KNG1 DUSP15 NMNAT3 HTR5A CPTP PODXL2 GLOD5 FKBP11 INIP CCT6A MEIG1 PSMB1 COPZ1 SLIRP-OT1 OTUD5 DNAI7 ZNF569 FAM237B CFAP418
BCAP29 SH3TC1 MCUR1 NIPSNAP2 RPS17 TIPE3 C13orf46 RENBP MATCAP1 PTPDC1 C1orf54 FAM20A CFAP251 RRP1B SCARF1 BRI3 STT3B IGFBP1 GPR84 RGS3 RBBP4 TCF4 OTOP1 UPF1 HRH1
BRSK2 MORN4 SNTB2 SMC1A OR2I1 MAP2K1 RPL17-C18orf32 ACOX2 PRSS8 FAAP100 RRM2 BRIP1 UIMC1 MIR1915HG DPEP2 DDHD1 CHIC2 NIPA1 PIN1 IGDCC4 ARMC2 DDX49 SYNM RASGRF1 MAN2B1
LHFPL5 H2AZ1 POGLUT2 ABCA2 USP49 PHF1 CCDC159 PBX1 PANK3 PRR14 LILRA1 TDRD12 PEG3 RBBP6 NUP43 PON2 RUSC2 AQP7 METTL26 FBN1 STARD3NL AOAH LGALS12 SMARCB1 OXER1
TEX53 KAT2A SPINK4 ASAP3 MAP1S CLTCL1 GTF3C2 GATAD1 HOXB7 LTV1 NRG3 FOXC1 NEUROD6 GJA3 NAPA PTGER2 USF1 TSPAN9 SNX25 MCF2L2 ZNF227 AVPR1B AKT2 SEMA3C ZNF394
DRC11 RBM38 IFNL4 CDC7 XPC HEG1 RIIAD1 BAG5 B4GALT3 ZNF549 SOX13 CLEC12A PRKX RNF213 MAPT DPF2 ENO3 NBPF26 DPH6 CTNNA2 CCDC181 TRIM27 RAB40C LRSAM1 NOVA1
TNFRSF10B LRRTM1 COL18A1 BCL11B ZNF280B DDX39A MTMR2 CUTA POU2AF3 CENPX DNHD1 MRPL35 KRT7 ANKAR TKT ABHD14A-ACY1 C5orf22 KARS1 LMX1A GBP5 PCSK4 MPDU1 LYPLA2 RTL8A TAF4
HACD1 IGHJ3 HELZ SNX9 DIRAS2 TMEM18 NFIA PEX13 DYNC1H1 NUSAP1 CDK2AP1 IL21R KHSRP METTL27 CUL4B RAD1 HACD4 TMEM214 KIN GYS1 MAPK11 FBXO33 MINDY3 FOXL2 PSMD7
CDC27 WDR36 H1-5 RAB3D BCR CYP27B1 SPOCD1 TMEM220 PADI6 STK11 PKM TTBK1 CRTAP CASP3 PM20D1 SLC16A12 INTS7 HES4 RAB26 DMTF1 TPO MATN3 HAUS5 RAB40B C10orf90
GFOD1 GRIN1 TMEM158 FAAP20 ZHX1 PDZK1IP1 RGS5 TMEM243 PKIG CLINT1 PTGES3L BPHL NEIL1 GPR82 GPC3 GBA1 ILK INO80E LRP5L TUBG1 RNF151 ADAM22 TRAIP TRIM33 ADPRH
ACLY ADAMTSL4 SLC2A13 TRIP13 KDELR1 STARD10 SNORC HDAC11 QRFPR SPDYA PPP1R1A MTSS1 CRABP1 ZNHIT3 PGAP4 STK10 GLB1L2 SCN1B ZNF823 TNFAIP8 COX6A2 GTF2E1 SAMTOR HLA-DPB1 HSPE1-MOB4
RNF141 DVL3 IRGQ ATP1A3 ALG6 TEAD4 FH ARHGAP17 RALGPS1 ZNF776 AGPAT1 EPS15 PRDM16 IGLV6-57 HOXC9 RPL8 GK2 TMCC3 APP LIPT1 RAB8A ZSCAN2 RNF152 PMVK EIF5A2
POLR2M RAB12 EML4 PEX14 KCNAB3 PDSS1 TSHZ2 ZSWIM3 TMEM229A RHNO1 MEX3D CFAP100 RAE1 KDM4C CREG1 NUTF2 BCL6B GSTM4 NRTN ADAMTS3 CPEB3 CDH5 DNAH1 RNF115 SFRP5
WDR97 SYTL3 CDH3 SNUPN OMP MFAP3 ARHGAP36 H3C1 IGFL4 SPTBN4 CFAP92 PSMG1 PTK2 TRIM14 FEM1C VPS33B RALYL MIIP AAGAB TAX1BP1 TDRD3 PSME4 SCARB2 NIPAL3 TMEM114
CSTL1 PPM1G TMEM192 FAM241B SPMIP5 TBCE NRK TBC1D12 TMEM160 DVL1 MSANTD3 RSBN1 CPSF2 VGLL3 RGS11 LSM8 MOB3B COL5A1 CAMKK2 KDM1A ZNF408 NDUFB10 CAPZA1 SLC34A1 RIBC1
EIF2B2 SNX3 TXLNB PCCB TUBB6 QPRT DARS2 KCNJ15 EFHD2 RPL34 IGFBP7 NPAS1 CHCT1 ACER3 SAMD5 TCEA3 CWC27 RFX4 NXPE3 HNRNPM OGDH FOXL2NB RNF157 EPM2AIP1 SYNDIG1L
ARHGEF6 FAM120C GPR137B TTPAL SLC26A2 PTEN SLC6A7 SHISAL1 GJD2 EIF4G1 OVCA2 CHRNA4 PODNL1 TBCB FSCN1 BBX ADCY7 GOLM2 ZNF264 CERS1 SGF29 TMEM255A PSORS1C1 TACC2 TLR4
XAF1 SYCP1 GLRA1 PHF5A FLT3LG SOWAHC CAPS2 PEX7 RETREG2 ADAM12 MAN1A1 EOGT DNAJC1 SFRP1 ZNF585A BAX FBXW9 AKAP9 GOLGA8A CCDC28B DLX4 RAB10 CLDN10 IRF2 BORA
HSD11B2 HACL1 CALN1 APBB1IP PRICKLE1 H1-8 HASPIN ZNF681 HESX1 TFAP4 RNF31 FAM43A MAST3 SETMAR TMEM50B NOSIP CFAP126 TMEM17 TNS3 TMEM176A NDUFA9 SDHA AKIRIN1 ICE2 PLEKHM1
IRX4 CHST2 YWHAZ KCTD7 ATP6V1F MISFA ZNF675 PLEKHA1 CADM4 TRIM15 CASP10 KCNA1 RSL24D1 LAMC1 TSNAXIP1 YAE1 RSF1 PPM1F POLR2I NRROS BEST2 DSTN DOCK7 CBL SLC2A9
GSTM2 FAM187A RNF214 ENDOV CSRP1 CCDC167 MRPS18C CSNK1G3 PAF1 NRGN CENPP MROH7 RAB5IF SYDE2 OSBPL8 CSMD3 SLC30A5 HNRNPA2B1 RHEBL1 PPP1R10 TRNT1 DYNC1I2 ARL6IP5 FUBP3 CXCL3
JADE3 NDC1 KLC1 NOMO3 FGF20 TLL2 SLC38A10 ENTPD6 RPL9 LGR6 DNAJC13 DYRK4 ISY1 ZSCAN31 AKNA THY1 ZNFX1 SPRY1 NKD1 RASGRP1 MFSD1 NAT14 CNRIP1 PURB ATP6V1D
ABHD17C MOB1B EPPK1 NECAP1 RNASE2 SUMO1 BTF3 PAH TFB2M FECH SARS1 ZNF304 SEC61G SV2C EZH1 SLC31A2 STPG1 PI4KB TACC3 EI24 BUD23 SRPRB BORCS6 CD83 ALKBH3
NARS2 MYBL2 LSM7 PHOX2A RCC1L HOXD9 GCHFR FNBP1L INTS3 PARP6 SPDYC ADAMTS12 GPR35 ZMYND10 TP53INP1 ZNF510 TSPEAR CDC42SE1 ZKSCAN1 SAXO2 KCNH4 KLF10 CTCFL KIF1B LNPK
GK FANCD2OS C12orf43 NR1H2 IL4I1 KCNN1 TIAM2 PIGF SNAPC3 EIF3I TAB2 ADORA1 LMO4 FRMPD2 PPP2R5D MYL5 PWWP2A LPIN2 WFIKKN2 PALB2 B9D1 RAG2 RAVER2 MFAP3L LYG2
HIKESHI LEF1 CLPS ZFP64 GTF3C5 C1orf56 SERTM1 SPIB ZNF782 ANAPC7 DPM2 AIF1L KCNJ10 FLVCR1 SBK1 UPK3BL1 KRT86 CLEC14A SNF8 BSG DGKE KLHL24 ZNF606 TEC SLC17A3
TEX29 MLLT6 GRM6 C1QL1 GCKR KCNB2 PLXNB1 AMIGO1 ANKRD11 NLRP7 IPO11 MYB SLC6A15 NDUFA8 PQBP1 UBE2S PUF60 NCOA5 ZNF460 INAVA XKR6 SLC25A30 SMC4 RNF121 ICA1L
SF3A1 PLA2G12A TTF2 TNFRSF14 ZNF528 DHFR FBXO36 FCHO2 ZNG1C LOXL1 MBNL2 NPAS4 EPOR SORBS1 TMEM168 GSN ENTPD8 ZNF620 PTGER4 TSPAN15 TMEM108 SNCAIP ABCD3 LRP2BP CHAC1
LAMP3 PHAF1 PTTG1IP SSR1 COXFA4L2 SMCHD1 BRWD1 ABCB9 EVI2A TST DYSF FAM20B PAQR6 ACSBG2 DPYS ARHGDIG ZFP41 TSC2 SLC1A3 ADI1 BIRC2 CEP95 LANCL3 SPART NIM1K
SSBP2 CRLF1 CABP1 TLE2 NQO2 SDK1 UBALD1 SLC4A8 COL6A2 ZNF655 FAM47E RND3 PCDH17 NFXL1 MED1 H2AZ2 ACTA1 MXD4 QDPR ASL CCSER1 PIGG CTSV COPS8 PLPP5
NR4A1 SNX8 CREG2 PYROXD1 STK38 MPV17L CHD3 NCK1 MED22 BMPR2 PLVAP HSPA1B PFN2 RNF146 IQANK1 BMF TRIM39 TNFRSF13C PRAP1 CKB UNC119B GPR160 BTF3L4 FA2H CD3G
RSPH1 PDLIM2 HSPA8 GRK5 SVOP RAB9B ATPSCKMT HOXA9 SGO1 LAMTOR1 POLR2A EPDR1 CAB39L EGFL7 LRRC4 SLC27A2 ATF1 PFDN1 NDUFA12 POLR2D C21orf58 CSNK2A1 KIAA1549 YWHAE DBR1
SHOX MRPL33 PRR23B SPATA17 ZDHHC16 FBXL14 ARL6IP4 STAP2 CCDC92 NOL8 ZNF551 SIRPB2 ACSL4 MAFA VSTM1 CMKLR2 SHISAL2A BMP8B OTUB2 CTU1 GALK2 IDE DNAAF9 NUP98 TIPE2
SNX4 EXD3 SCRG1 HSD3B7 VSTM5 PCDHGA10 TMEM47 ZNF430 CHCHD6 RHBDL3 ARL4C ERMARD FOCAD HFM1 CBX1 PDCL3 SMPD2 CASP1 TOM1 RAB44 AK4 APBB3 TTC21A GNGT2 MYO19
ARHGEF10 SH2D7 TAPT1 WT1 MDH2 TRIT1 INO80 FLCN BRD10 THAP4 RAB22A CDC45 MGARP TRIM38 KGD4 MRPS24 SREBF2 KPNB1 EIF1AX SMKR1 AVL9 MND1 ZNF275 WDR17 MITF
TXNRD1 LIAS PKIA SRFBP1 LRRC25 UBE2Q1 SRP19 RPL27 SP3 ZNF273 TTC7A SLC29A4 SEC11A ATXN7L2 ARHGAP9 EMC4 SRRM5 PARP10 PRKCI VSNL1 HMGN3 WNT5A IL7 ADD1 CALHM3
NSUN7 C2orf42 PIK3R2 ATP2A2 MTERF4 NCDN IFT88 NSDHL EFEMP2 CDO1 DOP1A PDLIM5 LRRK2 RPS11 NEK2 F2RL1 GABRA2 PRR15 SLC6A2 LOC645967 SLC4A2 CMYA5 LHFPL3 PNRC1 GGCT
PASD1 HCCS PKIB GPRASP3 STON1 ZNF850 TCEAL8 CDKL3 ZNF98 MARCKSL1 PRKAB1 PNMT RAB5A SHCBP1L ZNF610 C20orf203 ACTL7A COXFA4L3 NUDCD3 PLPP7 LNX2 MSH6 TMEM101 POLR2J ZNF91
WDR72 SZT2 TMEM200B RTN1 LBR MDC1 HADHA GUCY1B1 RINL IL17RC SHROOM1 PLAU ABCB8 VPS35L NCR3 TMEM39A AREG FAHD1 ERVK3-1 LRRC40 MINDY2 SRPK3 DCTN3 LZTS1 LDB3
SRP9 DGAT2 YIPF5 ADGRG7 FGF14 DUS1L SCG5 TMEM181 ATL2 STK32A GABRE IGSF9 KCNIP4 GLS2 PARK7 KIF5A NSL1 TSPAN18 NCAM1 USP24 BBOF1 LIN28A F7 WDR46 KCTD8
GRWD1 IGHV1-24 TKTL2 ANXA1 WBP1L APOM F12 ALDH3B1 ZCCHC17 ZNF530 MYD88 C18orf32 FGF4 PRDX2 RNF130 CCN4 ALYREF CELF4 OTUD7A SCRT2 ARTN SUN1 C15orf62 ADGRL3 PPP2R2B
GP5 KCNJ2 CRK SLC75A1 GFAP FLACC1 WASF1 SLAIN2 PDLIM1 AJAP1 TEPSIN GRHL3 POPDC1 PPA1 SEMA6C BLM KDM4A SQOR AGRP SLC38A1 ZC3HC1 CAMSAP1 TTC7B ARL1 EBF1
TSKS MMD STX8 PPP3CC C16orf95 KCTD21 HS3ST3B1 SNX18 PIF1 UBTD1 CFAP20 FSIP2 MILR1 TAPBP USP46 XRCC1 LRRC74B NIPSNAP3A TK1 ST8SIA2 TXNDC2 ZMYND19 ZNF48 WDR82 LSM4
PDZD7 FLT3 NAA16 PGAP1 FASTK TATDN1 TMEM225B LINGO3 PTX4 SLC7A11 MADD FREM2 AUNIP ANKRD62 NAPSA MLF1 ANKEF1 KLHL9 TSLIG2 AEBP2 SLC37A2 CHMP2A EMC9 RPS8 LRRC3
NAA80 ADGRF3 C8orf74 ARMH3 ZNF226 PJVK TLE6 MT-ND3 CACUL1 ZNF354A CDC37L1 POMGNT2 PTPN12 ARL16 EMC10 SGCZ DNAAF5 RPL36A-HNRNPH2 C22orf23 TIGD7 HNRNPA3 VTN IHO1 ADAM32 EMC6
HERC5 GMNN ANKRD50 MLYCD PHYHIPL TIMM17A CMTM2 NGRN SLAMF7 LONP2 PFKFB1 TPM4 ZNF3 B9D2 OTOP2 REEP2 ARID1A TMEM87A PWWP3A FBXW4 PCCA RBM3 CHAF1A OBSCN-AS1 ZFP82
SHOC2 IMMT SEZ6L2 ARL2-SNX15 MAK16 CCDC149 TUBA1B POLK TBPL1 TBC1D8 TOX2 MRPL17 PLLP PRPF4 PADI3 PNCK SREK1IP1 CBLN1 NKX2-8 AGFG2 SPATA20 MAD2L2 ZNF773 RPL29 PADI2
PTPRM PPP2CA RRAGD DTNBP1 CYTH1 VDR HVCN1 PAXX RIT1 GUCY1A2 BICC1 ZFP36L2 STEAP2 CEMP1 LPIN3 SFTPC MAP3K7CL TAF2 TMEM247 ZNF598 TMSB15A MAPKAPK3 PSMA4 PSME2 C1orf94
MUC2 MAP6D1 SLC8A2 ELL2 CALD1 RGS6 CD24 PTPN14 LIMK2 LRIF1 SULT6B1 ZNF420 MYLIP RAD23A RBBP9 TSPAN32 CCK NDUFS7 P2RX1 MIEF2 TESC ATAD1 FAM120A SERPINH1 TMOD3
VARS2 INHBA PLEKHA3 KIF6 TPBGL ATP8A1 NUDT18 MZF1 GTPBP6 TMEM42 ANKRD6 FBXO21 GABBR1 CYP2A6 EFS MEIS1 GDF15 CD300LF PRR3 PLCH2 TBC1D17 STXBP4 HSD17B10 NAA30 TUBB8
EGFL6 C5orf58 KMT2C SGK3 SPRING OLFML2A PCYT2 ZBTB47 ATP5PO CNTROB CNPY3 PDCD6 FOXM1 ZNF175 RAB28 PRMT1 KCNH6 KNCN TBC1D32 CLDN16 IGLV2-18 PLXNC1 KYAT1 NMBR MMADHC
IGHJ2 AKT1S1 KRABD4 PPP2R1A NPPC USP14 IKZF5 SLC30A2 RGS10 PLA2G4D MAPK15 CAMK2N1 LSG1 QSOX2 HSP90B1 LRRK1 KISS1 PPP1R13B NR0B2 SUPV3L1 DDX59 WNT6 ZMAT4 CASR FCRL1
FKBP1A RILPL1 NXPE1 TRBV6-6 ACADL RABGAP1L TBC1D15 LTBP2 ARL17A GRIN2D MVP STX4 MAPK8IP3 KCTD10 KDM5B CLEC16A DHX33 PTER IL18R1 DDX46 RNF175 HRH3 ASMTL UQCRB GBX1
GRM2 SNX15 TMEM109 ZFYVE19 WNT10B ABHD1 INTS6 ZC3HAV1 C9orf85 KMT5A LIG3 TNNT3 OIP5 SLC35E4 KLC3 KCNK7 RFXAP PLA2G4B PUS7L DCP1A SUSD3 ODF4 RUFY2 CPOX LMAN2L
SLC36A1 C17orf100 SLC2A11 IER5 IFT70A NEMP1 TFCP2L1 FOXL3 TANGO2 TUBD1 PPP1R37 RETREG1 GOLGA7B PRSS42P TEX2 TRBJ2-7 MCC TMEM92 ARHGEF2 AKAP17A CTDNEP1 ZNF641 GIMAP1-GIMAP5 HDAC1 MTA1
ERVFRD-1 PIK3R3 SPATA13 DMKN PPP1R12A CAPN15 NAPEPLD EED SLAMF9 CAPZA2 TRAJ31 WDCP NUDT21 ZBTB44 WDR1 RALY PRKDC PRKCB CPT1A ANKFY1 CHTOP DNAJC6 ZNF296 TMEM64 PCDHA10
FKBP1C INPP5B PPIH FBXO39 ZNF22 BLOC1S3 CEACAM5 DPP3 KIAA0586 KLF4 ADAM15 SMC6 PRC1 BANF1 REC114 AKT3 HDAC9 DOCK10 PSMC5 METRN TTC6 GSTM5 TMEM170A SYPL2 PPIP5K2
CYB561 PTAR1 RACK1 ZNF57 LRRC7 CLPTM1 EFCC1 C1orf210 ENY2 KAT2B MBIP ALDH7A1 DUOX1 RUBCNL GPX4 ARF1 STAT6 RAB3IP TLR1 TULP1 DRD1 FKBP7 EHD1 ZNF708 IGF1R
ZFYVE26 CXorf38 MTOR PRSS23 ANKMY1 ALG3 UCP1 IGF2 CCRL2 POLR1A ZNF331 SLC31A1 SAMD10 HK1 TP53INP2 SDC3 KRT16 PRUNE2 NRARP TMEM52B JUP RARB HECTD1 CTDSP2 MRPL15
LRRC37A3 VCPKMT CCDC134 ATP6V0E1 CARS1 LRFN3 RNASET2 TLCD5 ARMC7 SMOX ARHGAP33 RFX2 SLC25A37 ZPBP2 GAD2 TDRD15 SOX18 GALK1 UGT8 UGDH CCDC157 MEIOB CIAO2B DHX29 ATP5F1E
PFKM PHF23 CCDC183 TXNDC11 ATRAID BEST3 ZNF572 FGFRL1 CENPE CRTAC1 MRPS14 NT5DC1 PYDC1 SP9 CDK3 RPH3AL TMEM175 MIR9-1HG SALL2 HDDC3 SRRT CA13 SASH3 TTC31 MRPL58
MMACHC HMX2 ZNRF1 HSPB3 ZNF639 FAM9A FBP1 C1orf141 KLK11 CYS1 CDPF1 RAD54B ING4 EXOSC1 ANAPC13 KCNK5 RMDN2 SOST CASTOR3P VSIR PRR36 FNIP1 RAB34 VAPB FAT1
CDKN3 CDK12 TIPIN TGFBR2 ZNF623 ATXN7L3 INTU CPSF7 CFAP99 TAS1R1 ARHGDIB BBS1 GAL3ST3 TRIM34 NEURL2 FXN SVIP ABI3 ZNF730 NOC3L BPIFB4 GDPD5 PIGP MT1F CTRB2
PIWIL1 SEMA3G FN1 HGSNAT GPT2 MDFIC CHD7 MAGI2 TBCD STK38L ODF2 MCOLN2 LRP2 S1PR4 RFXANK RPS25 TIMM29 RBPMS2 RGL3 CFAP96 NCLN PDZRN3 NDUFB5 IL5 ALKAL1
EEPD1 ZFR ZNF750 AK3 TNPO3 TRMT10A TGFBRAP1 MMAA TMEM35B CEP70 PNP TBC1D1 CHRNA6 TMEM70 SPAG9 SAR1A YIF1B WIPI2 RCHY1 GPBP1 MPDZ TMEM161A UBA2 PGK2 EFHB
TBXA2R LBHD1 NAV1 OCA2 RPS19BP1 FTCDNL1 TRAJ59 NISCH MTERF2 ANKRD63 REPS1 MKRN1 LPAR6 MIF4GD ZNF341 RAP1GAP RHBDD1 MYOM2 QRICH1 TM9SF4 ZBTB10 SNX33 CIRBP SLC26A11 ZNF879
SLC11A2 RIDA LSM11 ASTE1 CABYR LINC02694 ARAP3 NUP35 GPR132 PRORP MEX3B PSMB8 ENTR1 NEUROG2 DIP2A DNAJB2 TUSC3 ADGRG6 CNDP2 EP300 AFF4 CRTAM FOXA1 CPM FMO4
MLKL E4F1 CCDC85C PKN1 ATAD3B TWNK AOPEP OAZ3 ADAMTS10 MMS22L MCMBP PLCG1 TAS2R9 CC2D2B NDUFB8 ARV1 USP32 CD109 MIB1 CSTB SNRPA PRMT3 KLK6 XK CHMP7
CYBRD1 ST14 ANKRD20A3P ZNF354B CFAP36 SLC25A40 FASN RAET1G NASP NDUFB4 ZBTB24 ZNF584 ATAD3A AP1M1 TAB3 ITGAV DUSP23 FIP1L1 NACAD RAB43 DENND1B ADGRV1 VCL MALL ADRA1D
FNBP1 METAP1D SLC45A3 BEND4 AHSA2P SMDT1 IRF8 FAM220A ATG12 UVSSA RNF144A MAPK13 NR2E1 WWP2 LTC4S PARVA ZNF10 MAP4K4 LY6L STAU2 CCDC28A-AS1 IFNGR2 SLC39A4 KIF23 TUSC1
MAB21L4 PDCD11 UBE2D3 LRRC24 ENGASE CCL23 ZNF558 PRR4 PLAGL2 SRSF12 NPB TIGAR PNPLA7 RRP9 NSD3 POLA2 CLTB GNB5 SS18L1 DLX2 KLHDC1 TRMT10C GGT1 MTFMT CCDC124
SPSB4 FSTL3 CR1 COL4A4 MAPDA SIRPG SLC1A5 TFDP2 KDR ANO9 HADH ZC3H12C CD163 HENMT1 SLC7A1 ZDHHC5 CCAR2 MARCKS COMT TLR9 HIVEP2 CRTC3 MRPL57 SENP3-EIF4A1 MORC3
AKR1B15 NUP58 TEX26 PAN2 HBB RCCD1 RXYLT1 XBP1 PHKG2 EIF2AK1 TARS1 STOML1 SNTG1 GUCY1A1 SSH2 AK7 ARMH1 EPHA10 ZNF684 OAS3 KRR1 HTR6 TRAF3IP3 TMEM203 GTF2I
GAREM1 FOLR3 DLD HOXD3 WNK4 RAD51AP1 DENND2D JMJD6 CRAT CLTC CD63 AIMP2 MYO1D PINX1 NUDT14 FAM114A2 OGFOD2 WDR73 GPN2 PXN SLC9B1 MPO GDI2 PJA2 GRTP1
LRP12 NRDC UQCC1 CCHCR1 BLTP2 FBN2 DMTN STYK1 POU4F1 KRTAP12-3 RASGRF2 HP EXD1 OXSR1 GAA PHF21A TRGV1 TUBG2 GALC TP53I13 CAV1 KCNT1 SEPTIN5 FKBPL ACTR5
PTMA KIAA0319 NAT1 XRCC2 SLC25A27 USP20 SENP1 DNAJC15 RAB27A ANKRD13C-DT MBTPS2 NR6A1 CRYZ CSMD2 NUB1 PURG URB1 POC1B-GALNT4 STK25 CFAP74 ZBED4 SLC30A4 ABRAXAS2 BDP1 ARNT2
FANCE CDCA7L KIAA1614 ERFE USP53 RNF138 DCUN1D1 GARRE1 TRDC PRSS16 SULF1 PMPCB CPSF1 ITPKB CLK4 RDH10 TRHDE SAR1B CCR5 ETV5 CFAP161 RET OSBP ERN2 MSX1
ZNF343 FBXO42 RPS3A SLC9A1 PYGO2 SIRPB1 RALGAPA2 ZNF84 TRIM28 HKDC1 SNX6 ZNF718 TMEFF2 EHBP1L1 ROBO1 RPP25L ARSB SNRNP25 TRIM6-TRIM34 BBS10 SGO2 ITGA9 UNC5A FUZ IGHD5-12
STRN SLC8B1 ZNF548 NRG1 TRPM4 ZNF257 MTAP GAD1 DCK NUDT17 ZC3H12D WNT5B CAD YRDC IGFBP4 PCSK1 RTBDN DDX47 CYTH4 PGLS BRD3 TBC1D2 TIMMDC1 SULT2B1 HNRNPL
TUFT1 TCF7L2 ODAD3 MED21 CYP2E1 PSME3 PLXND1 CDHR5 HMGA2 KNSTRN ADSS1 STPG2 FUNDC2 FBXO25 GLTP OLR1 HELLS CDH19 UGCG AVPR2 MRPL14 ACVR2B CCDC57 TASP1 PPP5D1P
CD320 BLMH SPON1 ZG16B NCF2 GRHPR GNAL SULF2 PCDHAC1 HINT2 RRM1 PRKACB MMP2 ZNF862 GRIN3A EIF3K GGCX DDX18 KCTD3 DPCD PACRGL ACYP1 RNPEPL1 TMEM231 RBM24
BEX3 GINS1 RNF227 GLYATL1 ZFPM2 CPNE7 CDC42EP3 RDH14 CNTD1 FRAS1 ACTL6A TLCD1 ACR INS-IGF2 CMTR1 ADGRG2 ANGPT1 CSNK1A1L ZFX DPH7 CYFIP1 INAFM1 RGS20 CCNB2 C2CD4B
SMARCE1 ITIH1 ATP6V0A1 ZNF268 ATF4 TTC23L ZFAND6 GPR83 SRP54 IRF2BP2 GFPT1 GHRH MTHFSD DPH5 ZNF230 CDK9 ZNF677 CEP162 GADD45A PCDHA6 C19orf81 PLP2 KCTD19 VWA2 RAD51B
LHFPL2 PRKCE GALNT15 ANXA2 OR6J1 RELN ALG11 TRIM24 PLOD3 TNFRSF9 UQCRH PECAM1 MAP2K7 DHODH TRIML2 TMT1B ANG SLC30A7 NATD1 PAQR4 MALT1 FRYL GID8 FBXO22 LOC112694756
ZDHHC4 BCORL1 TTC38 STRIP2 PIGA NCAPH2 TMCO1 POP5 GARS1 RBM17 NSA2 ZNF792 KLHL2 PAK5 GIGYF2 IFITM2 STX16-NPEPL1 PNPLA5 SPCS2 SUOX RBM10 MORN5 ABCB4 RPS6KA4 MPZL2
IHH CYP2A7 KLHL36 SF3B5 CPNE9 SHISAL2B STUB1 SLC25A33 MLNR MPLKIP C4orf54 TRIM72 ANKLE1 C17orf107 TMEM38A STEAP1B SLC25A45 KPNA5 CADPS EHD2 CHRNA2 CHRNA3 GIMAP8 RMC1 GATA4
PLA2G1B PRDM4 FAM114A1 MOV10 SLITRK5 ZNF431 C1orf50 TLCD3A PDGFRB CFAP95 TFCP2 SCN3B SCYL1 SARM1 FBXO6 CHCHD5 LRR1 KRTAP2-2 CPXM1 CRB1 ZNF214 RBM45 NOP16 RTKN LCP1
KANSL1 SIPA1L1 PREPL CCNQ NAGA AVP RBM41 CHCHD7 DPP6 SEMA4G SYNGAP1 NAA20 CLPP OTUD3 RANBP3 TPBG SPACA6 SRGAP2C B2M NCR2 SMAP1 SIRT4 UNC79 PHETA1 NRIP3
SPMAP2 MARCHF6 CHADL METTL21A ILDR2 FBXO31 EDRF1 CAT PYGL SDK2 ZDHHC14 SUV39H2 MRC2 ADGRA2 DYNC2LI1 PCGF5 SMIM20 SPATA6 CRCP RFNG WNT11 NOL12 KHK SLC12A8 VPS41
LRP4 FAM217A LDHAL6B CHST8 DPY30 GRAMD4 LIG4 CFAP44 SPARC STK40 MTHFD1 RPL7L1 GSE1 SNX32 PCDHGA12 LTBR CAP1 SLCO3A1 TPP2 MRLN EPS8L2 TRIM5 PTPRB FBXL8 AIDA
NLGN4X APBA2 NOP14 FAM216A ANTXRL ST6GALNAC3 KRTDAP BRAF PRPF31 GALR2 SYCE3 CXCL8 WASHC2A DMPK ZNF385B RCBTB2 NTN4 KANSL2 HELQ MAMDC4 UTP4 SERTAD3 CLDN23 CAMK4 PLAG1
ITPRIP SKIC8 PBXIP1 RFX7 ZMYM4 BCL10 ACVR1B PEA15 GNS TRAF7 HSPD1 GAB1 ECD FIGNL2 SLC35F2 YWHAH CRAMP1 RC3H1 MXD3 S100B LYSMD4 SFT2D1 SLC9B2 SYT15 SLC6A3
ACSL3 CCDC184 SMAD5 ERGIC2 MBOAT7 PASK WASHC3 SMIM29 KCNK2 RGS14 SRPRA VEGFC MBD1 FGF13 ZNF174 SERINC4 DAP DDX25 KAT5 WDR20 NEU4 NOCT SFTA2 ZNF624 CEP126
RAN ATCAY NXPH4 EGR4 HMCES TMEM163 LRBA MED27 SPICE1 NOC4L TOP6BL IQSEC2 GNA14 CASD1 AK2 FBXL3 GPHRB DNAJB5 PLPBP NF2 UBE2H PPP6R3 TM2D2 TIE1 ADO
STIM1 PAM16 CMAS KRT10-AS1 CITED2 STAP1 TWF1 CCDC163 CBLL1 USP6NL FBXO41 GCAT DNAJA3 ERBIN COX18 HACD3 COL2A1 GORAB UBAP2L MUC3A KLHL5 KRABD1 ESM1 ADAM9 MAP1LC3B
TNRC18 NFATC4 GP9 SH3D19 HECTD2 MUS81 TOMM20 ACOXL ASS1 ADM2 IGSF11 FICD RBSN RMDN1 CACNA1A MTHFD2L CHRM3 RAMP2 R3HCC1 GPCPD1 DERL2 FLT1 PAK1 ZNF521 NABP2
HOMER2 FGFBP2 MED11 LST1 HPD MIER2 FMN2 ALG10 ZC3H7B TMCC1 SVIL REEP5 TIPARP RUNX1T1 SOX2 LIPE NSFL1C ENTPD3 TUNAR LPP BRSK1 ECM1 DERA SEPTIN8 VAV3
NDUFB3 MEGF10 EIF1 LMF2 OLA1 WARS2 PTGS1 ATMIN NMNAT2 PLK4 RGS13 MYH7B CHDH CDK10 AP1B1 ELL3 CENPK SRGN DNAJC17 POLR1H SLC20A1 CD79A CITED4 ITIH5 RUFY1
IFT22 CCDC107 HES6 ART3 AGER ZC3H10 ORMDL1 EHHADH PAK4 GPR85 HSPB1 ZNF579 ARF5 MARCHF10 CABP2 HTT ZNF256 HERC1 CAPG GAS2 KRIT1 DHRS4 ISOC1 PRDM6 GPR139
GPAM PDE7B LAMTOR3 ZEB1 POU4F3 MAPKAPK5 PLEK2 TMEM138 RING1 CPEB2 CRHR2 KLHL42 TRIM32 NHERF1 HSPB7 PDE9A GFM2 PNMA6E HRAS LRMDA PPARGC1B GTPBP3 CLDN14 CYP4F3 VSTM4
C4orf36 ZC3H13 LRCH4 PHACTR4 BLOC1S1 EVPLL ORAI1 TK2 PLD3 EAF1 YTHDF2 UNC45A GNB1 THAP8 LRRC20 GPATCH3 DAW1 ARHGAP1 TRIM16L PDHA2 TRPC4AP GAL TFR2 NINL FBLL1
CXCL2 NAP1L1 TTC39B MRPL3 TIMM9 MON1A FAT3 FOXP4 KLF11 MAEA LRRC75B SIVA1 CCND2 TRMT2B ITGA7 EEF1B2 CEP131 ZNF358 S100A2 GNL1 CERS4 NTRK1 LYPD1 RDX KHDRBS3
SBF1 AKAP12 PLCH1 SRSF6 GINS2 ZNF629 ZNF345 HOXB8 TRADD PDE4B AP1S2 ZNF563 KCTD11 MCRIP1 C17orf113 SFXN3 SYNGR2 FBXW5 RPL36 SELENON ZMIZ2 DYNLT3 DDX42 SERINC3 PUDP
TENT5A MYO1B BZW1 ISG20L2 CDK18 PNPLA1 DOK1 WDR83 FBXO47 ARL10 ARF3 FOXD3 METTL22 VPS11 PPM1N MYBBP1A ISL1 EYA1 EIF4EBP3 PARP16 KLF1 HAS1 LRGUK PTGER3 EPB41L4B
CMPK2 YEATS4 SENP2 CRABP2 MCPH1 CDKN2AIP VENTX REX1BD FOXC2 SLC17A7 IFT122 CHIT1 DACT3 SERP2 IFI27L2 GPT GALNT7 TRAF5 TPRG1L PRSS27 GATA1 AXDND1 CCDC68 G6PD ZC4H2
USP19 CTSC IMP4 RHPN1 LRRC56 YES1 CNIH2 PPP2R5A VPS72 IGKV1OR2-108 FASTKD5 ADAT3 SERINC5 DOCK11 MYRF BBS5 SCAF11 GNPDA1 SOBP FAM117B SLC22A16 GFY VILL HSD11B1L HERPUD1
NBPF14 RTP5 PROM1 PRICKLE4 FMNL3 TSPO PPP1R3E STARD3 PIAS1 RNF26 MAML3 TCP11 CST9 CCNI SPHK2 C14orf93 CELF2 VLDLR TRPC6 LAYN PABIR3 CLIP3 ZNF559 ANKRD12 NPL
YKT6 CCDC110 SPTLC2 MARCO N4BP2L1 EIF2A SLC22A3 NAT9 ABRACL HCRTR1 DOLPP1 MNAT1 HTR3E TYK2 ZNF93 TRIM8 AFMID KLHDC8B TRIQK SCRT1 KRTAP4-6 EXOC3 BRCC3 CADM1 SPATA32
LOC441493 KSR2 SYCE2 APC2 HTR3A EPSTI1 PPP1R1C GUF1 RGPD2 PLAAT1 INSL6 ERBB2 MORC2 CEP15 THOC1 TBX1 MTPAP DNAJB1 MICU1 COL12A1 PRKD3 TTC17 GAS2L1 SRCAP TSPAN19
OMA1 GPR27 IRX5 VPS54 S100P JAG2 PTGES3 ZBBX HSP90AA1 PRPF6 ZNF490 H3C15 DEPDC5 CHPT1 MOSMO CCDC188 C6orf136 IGLV1-47 FBXL19 PSTK NLRP1 PDCD5 CNKSR2 ZNF117 ARPC3
C19orf47 VARS1 RNFT1 GMPR2 MOB2 CNTNAP2 SPG11 ENOPH1 LRRC73 PDK4 TMEM258 KCTD20 GPR78 FEZ2 ZNF583 GOPC TRPM7 TSFM PPP2R1B RNF43 ACTG1 RYBP AKAP11 BLOC1S2 MAP3K7
JMJD7 RNF5 ZNF442 RIN3 CLEC4G UFSP1 AGR2 TFPI2 CNDP1 SPAG8 FLOT2 INPP4B SOX5 MYDGF JAK2 MTHFD2 SIK3 GABARAPL2 EXOSC2 FNDC3A BTD AANAT LIN7B LAMTOR5 SNX31
TUBA1C PPP4C TRMT6 GORASP1 GID4 DHX40 RTEL1-TNFRSF6B HSPG2 CREBRF GALNT1 DHX34 BAK1 FOXF2 CYB5D2 MPZL1 DOK3 DNASE1L3 PIM3 AK5 IFRD2 ZFAND2A TMPRSS9 BCL7B TTC5 ARL5C
POLR2E BOLA1 PUSL1 ZNF267 SDHC MFF DCBLD2 GIMAP7 SPP1 MCHR1 LYPD6 ETFA KHDRBS2 MYO7A MMP14 SORT1 CCDC77 TUBA3E WDR83OS FNDC4 TMEM179B KCNA5 FRMD4B ZNF454 LRRC14
MOS ANKRD26 TTC21B KIAA1217 DEDD NANOS3 SCUBE3 SP100 TP53I11 KCNJ16 FERMT3 SLC9D1 FTO UTP15 PHF10 ATP6V1H CHN2 GPX7 SPATA21 CENPL RAB2B SH3BGR SUDS3 SLC25A17 PTPN13
NIT1 SETD2 GPR63 NKX1-1 ADGRE3 TMEM201 ZNF320 CPQ RPL35A GRB2 IRF2BPL CRACR2B CENPF INTS8 PEX5L MYCBP2 DHCR7 ZNHIT6 PPP1R16A GOT1 PSMB6 C1orf74 TRBJ2-3 MTIF3 DYNC2H1
FAM167A DLG2 C3orf18 NECAB1 ADAM11 LARP4 AGK FKBP1B ARFGEF2 EIF5B BRAP ZNF654 APOO TMEM216 GPHN POU2F3 AMPH PARD6B VAMP8 DPYSL4 CD99 CRYAB C1orf116 ACSM4 VAT1
